GO term: negative regulation of tumor necrosis factor (ligand) superfamily member 11 production
Species: Sus scrofa
Database: Gene Ontology annotations
Description: Any process that stops, prevents or reduces the frequency, rate or extent of tumor necrosis factor (ligand) superfamily member 11 production.
Identifier: GO:2000308
Synonyms: negative regulation of RANKL production; negative regulation of TNFSF11 production
Parent terms: is a negative regulation of tumor necrosis factor superfamily cytokine production; is a regulation of tumor necrosis factor (ligand) superfamily member 11 production
Regulates: negatively regulates tumor necrosis factor (ligand) superfamily member 11 production
Aspect: biological process
Evidence codes: ISS sequence or structural similarity

Genes annotated directly (1):
- LTF (lactotransferrin): involved in, ISS
